TNR (Homo sapiens): relations recorded in curated interaction databases

TNR interacts with ACAN (BioGRID/HPRD) [PMID 11038354]; BCAN (HPRD) [PMID 9294172]; CCDC146 (IntAct/BioGRID) [PMID 25416956]; CNTN1 (HPRD) [PMID 9081628]; LGALS14 (IntAct/BioGRID) [PMID 25416956]; MAGEB4 (IntAct/BioGRID) [PMID 25416956]; MYC (IntAct) [PMID 21150319]; NCAN (BioGRID) [PMID 9507007]; NCK2 (IntAct/BioGRID) [PMID 25416956]; NFASC (HPRD) [PMID 9722619]; NTAQ1 (IntAct/BioGRID) [PMID 25416956]; POLR3C (IntAct/BioGRID) [PMID 25416956]; PRNP (IntAct/BioGRID) [PMID 29791485]; PSMA1 (IntAct/BioGRID) [PMID 25416956]; PTPRZ1 (BioGRID) [PMID 9507007]; RNF123 (BioGRID) [PMID 29676528]; SIGLEC1 (HPRD) [PMID 10406848]; TLR4 (IntAct) [PMID 29150600]; TRIM54 (IntAct/BioGRID) [PMID 31391242]; VCAN (HPRD) [PMID 9294172].